# Decidual cell, Blood

Organism: Homo sapiens
Source: CellMarker 2.0
Tissue: Blood
Condition: normal

Marker genes (1):
- BHLHE40 (basic helix-loop-helix family member e40): reported as DEC1; experiment (PMID 6475813)

Papers: Cells of the fetomaternal interface: their role in the maintenance of viviparous pregnancy. The American journal of anatomy 1984 (PMID 6475813)
